microtubule nucleation by microtubule organizing center
Homo sapiens, Gene Ontology annotations

The 'de novo' formation of a microtubule, mediated by the microtubule organizing center.

Identifier: GO:0051418
Synonyms: microtubule nucleation by microtubule organising centre; microtubule nucleation by MTOC; microtubule organizing center-mediated microtubule nucleation; MTOC-mediated microtubule nucleation
Parent terms: is a microtubule nucleation
Child terms with annotated genes: astral microtubule nucleation (1); microtubule nucleation by interphase microtubule organizing center (1); centrosome-templated microtubule nucleation (2)
Aspect: biological process
Evidence codes: IDA direct assay

Genes annotated directly (1):
- TPPP (tubulin polymerization promoting protein): involved in, IDA PMID:31522887

Further genes annotated to more specific terms (4):
CEP192, CPAP, MZT1, NIN
